# temperature compensation of the circadian clock

Organism: Drosophila melanogaster
Source: Gene Ontology annotations
Aspect: biological process
Evidence codes: IMP mutant phenotype

The process in which the circadian clock maintains robust and accurate timing over a broad range of physiological temperatures. The circadian clock is an endogenous 24-h timer found in most eukaryotes and in photosynthetic bacteria. The clock drives rhythms in the physiology, biochemistry, and metabolism of the organisms.

Genes annotated directly (5):
- TrpA1 (Transient receptor potential cation channel A1): involved in, IMP PMID:23595730
- eys (eyes shut): involved in, IMP PMID:19874792
- tilB (touch insensitive larva B): involved in, IMP PMID:19874792
- Ir25a (Ionotropic receptor 25a): involved in, IMP PMID:26580016
- nocte (no circadian temperature entrainment): involved in, IMP PMID:19874792

Identifier: GO:0010378
Parent terms: is a response to temperature stimulus; is a regulation of circadian rhythm
